# COMPLEMENT COMPONENT 2 DEFICIENCY

Organism: Homo sapiens
Source: DisGeNET, all sources
Class: Disease or Syndrome

Score 0.3 or more (1):
C2

Score 0.1 to 0.3 (1):
- CYP21A2 (cytochrome P450 family 21 subfamily A member 2)

Score below 0.1, mostly text-mined (9):
- MBL2 (mannose binding lectin 2)
- ACADVL (acyl-CoA dehydrogenase very long chain)
- C4A (complement C4A (Chido/Rodgers blood group))
- C4B (complement C4B (Chido/Rodgers blood group))
- CFH (complement factor H)
- HLA-A (major histocompatibility complex, class I, A)
- HLA-DRB5 (major histocompatibility complex, class II, DR beta 5)
- OTOA (otoancorin)
- C4B_2 (complement component 4B (Chido/Rodgers blood group), copy 2)

UMLS: C3150275
